Organism: Homo sapiens
Source: Rat Genome Database disease ontology annotations
Evidence codes: EXP inferred from experiment; IAGP association of genotype and phenotype; ISS sequence or structural similarity

Genes annotated directly (1):
- TRPS1 (transcriptional repressor GATA binding 1): EXP from CTD; IAGP from ClinVar; IAGP from OMIM; 15 more

Disease: trichorhinophalangeal syndrome type I
A syndrome that is characterized by short stature, sparse hair, a bulbous nasal tip and cone-shaped epiphyses (the growing ends of bones), as well as severe generalized shortening of all finger and toe bones (brachydactyly).
Identifier: DOID:14743
Synonyms: Giedion syndrome; Sugio-Kajii syndrome; trichorhinophalangeal (TRP) syndrome 1; trichorhinophalangeal dysplasia 1; trichorhinophalangeal dysplasia type I; trichorhinophalangeal syndrome type 1
Parent terms: is a autosomal dominant disease; is a hair disease; is a Trichorhinophalangeal Syndrome
